Organism: Homo sapiens
Source: Harmonizome dataset Pathway Commons Protein-Protein Interactions
Set type: interacting protein
Association: protein-protein associations from low-throughput or high-throughput protein-protein interaction data
Measurement: association by data aggregation

Genes (1):
UBC

Gene set: P2RY6
pyrimidinergic receptor P2Y, G-protein coupled, 6. The product of this gene belongs to the family of P2 receptors, which is activated by extracellular nucleotides and subdivided into P2X ligand-gated ion channels and P2Y G-protein coupled receptors. This family has several receptor subtypes with different pharmacological selectivity, which overlaps in some cases, for various adenosine and uridine nucleotides. This receptor, which is a G-protein coupled receptor, is responsive to UDP, partially responsive to UTP and ADP, and not responsive to ATP. It is proposed that this receptor mediates inflammatory responses. Alternative splicing results in multiple transcript variants that encode different protein isoforms. [provided by RefSeq, Mar 2013] (NCBI Entrez Gene Database, 5031)
Link: http://www.ncbi.nlm.nih.gov/gene/5031
